Compound: ML120
Species: Homo sapiens
Database: Probes & Drugs

Targets (5):
- DUSP3 (dual specificity phosphatase 3): biochemical pActivity 5.5
- DUSP6 (dual specificity phosphatase 6): biochemical pActivity 4.72
- PTPN12 (protein tyrosine phosphatase non-receptor type 12): biochemical pActivity 5.6
- PTPN22 (protein tyrosine phosphatase non-receptor type 22): biochemical pActivity 5.3
- PTPN7 (protein tyrosine phosphatase non-receptor type 7): biochemical pActivity 6.22
